# Prostate LNCaP BTO:0001321 LnCap R2

Organism: Homo sapiens
Source: Enrichr library ProteomicsDB 2020
Set type: proteins with high abundance in a cell line or tissue by mass spectrometry
Resource: https://www.proteomicsdb.org/

Genes (763):
ABAT ABCB6 ABCC1 ABCC4 ABCD1 ABCD4 ABHD10 ABHD11 ABHD5 ABHD6 ACAA1 ACAD10 ACADSB ACADVL ACAT1 ACBD3 ACO2 ACOT1 ACOT2 ACOX1 ACP2 ACP3 ACSL1 ACSM3 ACTR6
ACY1 ADAM15 ADARB1 ADAT1 ADCK1 AGO3 AHDC1 AIDA AIFM1 AIMP2 AK2 AK3 AK4 AKR1A1 AKR7A2 AKTIP ALDH6A1 ALG3 ALG9 ALKBH3 ALKBH7 AMACR ANK3 APEX1 APRT
ARB2A ARF6 ARFGEF3 ARG2 ARHGAP39 ARHGEF17 ARL1 ARL6IP5 ARMC10 ARSA ARVCF ASAH1 ASNS ATAD3A ATP5F1B ATP5F1C ATP5MF ATP5MG ATP5PB ATP6AP2 ATP7A ATP9A ATP9B ATPAF2 AUH
B3GALT6 B3GAT3 B4GALT4 B4GALT7 BANP BARD1 BCAT2 BCKDK BCL2L13 BCL7C BCS1L BDH1 BKGD BLTP2 BNIP1 BNIP3L BPHL BPNT1 BPNT2 BRD1 BRIX1 BSG BTN2A1 C6orf120 C8orf82
CAB39L CADM4 CANT1 CAPN5 CARS1 CASZ1 CAT CBFA2T2 CBR4 CBX4 CCDC126 CCDC90B CD81 CD99 CDH1 CHCHD5 CHDH CHPF CHPT1 CHST14 CISD3 CKB CKMT1B CLCN3 CLGN
CLPP CMBL CMC2 CNDP2 CNIH4 COASY COG2 COG3 COMT COPA COX16 COX20 COX4I1 COX6A1 COX6B1 COX6C COX7A2 COXFA4 CPEB4 CPT2 CRCP CREG1 CROT CRYL1 CS
CSNK1G1 CSPP1 CTBP2 CTBS CTNNB1 CTNND1 CYB561 CYB5A CYB5R1 CYC1 CYCS D2HGDH DAD1 DAP3 DARS2 DBT DCAF11 DCAF16 DCXR DDHD2 DDRGK1 DDX1 DDX31 DDX39B DECR2
DFFB DGAT1 DGKE DGKH DHODH DHRS13 DHRS4 DHRS7 DHX9 DKC1 DLAT DLST DMAC2L DMXL2 DNAJA3 DNAJC16 DNAJC5 DNASE2 DOCK1 DOLK DPP7 DTNB EBP ECH1 ECHDC3
ECHS1 ECI1 ECI2 EDEM3 EEF1A2 EEPD1 ELMOD2 EMC3 EMC9 ENGASE ENO2 ENPP1 ENTPD6 EPC1 EPHX1 EPHX2 EPM2AIP1 EPRS1 ERCC1 ERCC6 ERGIC1 ERLIN2 ESRP1 ETFA ETFB
ETFDH EVI5 EXD2 EXOG FAAH FAAP100 FAM120C FAM162A FAM20B FARP2 FARSA FBL FBLL1 FBXL17 FBXO11 FBXO44 FBXO45 FCER1G FECH FH FIG4 FLOT1 FOXA1 FOXRED1 FOXRED2
GAA GABARAPL1 GALNT10 GAMT GATAD1 GBA1 GBA2 GCAT GCDH GDAP1 GDF15 GDPD1 GDPGP1 GFER GFM2 GHITM GLB1L2 GLUD1 GNAI1 GNL3 GOLM2 GOT2 GPAM GPT2 GRB10
GRHL2 GRHPR GSTM3 GSTT1 GTF2IRD1 GTPBP10 GTPBP4 GTPBP6 GUSB H2AC21 H6PD HACD3 HACL2 HADHB HAX1 HCFC2 HDDC3 HDHD3 HIBADH HIGD2A HNRNPH2 HNRNPLL HNRNPUL2 HSD11B2 HSD17B4
HSD17B7 HSD17B8 HSPE1 IARS1 IBA57 ICA1 IDH3B IFRD2 IFT140 IFT172 IFT46 IFT57 ILF3 IMPACT INO80E IPO13 IRF2BPL ISOC2 ITGB8 IVD KAT2A KCNK1 KDM6A KRTCAP3 KXD1
LAMB2 LAMP2 LAMTOR1 LAMTOR3 LANCL1 LARP6 LATS1 LENG9 LETMD1 LIMCH1 LMAN2 LMNB1 LMTK2 LONP1 LONP2 LTBR LYPLAL1 LYRM7 LYST MACROD1 MACROH2A1 MACROH2A2 MAN2B2 MANBA MANSC1
MAOA MAOB MAPDA MARS2 MB MBLAC2 MBOAT2 MBTD1 MCAT MCRS1 MDH2 MECR MED16 MED27 MED30 MEST METTL17 MGAT2 MGST2 MGST3 MIF MMAB MME MPG MPI
MPST MRPL2 MRPL23 MRPL37 MRPL38 MRPL4 MRPL42 MRPL44 MRPL48 MRPL50 MRPL55 MRPS11 MRPS14 MRPS18B MRPS22 MRPS23 MRPS24 MRPS30 MRPS31 MRPS33 MSRB2 MT-ND3 MT-ND6 MTCH2 MTFMT
MTRF1L MTX3 MYO6 NAAA NAGLU NANS NARS1 NARS2 NAT14 NCLN NCOA2 NDEL1 NDRG2 NDUFA11 NDUFA12 NDUFA13 NDUFA3 NDUFA9 NDUFAF5 NDUFAF6 NDUFB4 NDUFB7 NDUFB8 NDUFC1 NDUFS1
NDUFS2 NDUFS3 NDUFS4 NDUFS7 NDUFV1 NEIL2 NFIA NFIB NFIC NFIX NGRN NHERF2 NHLRC3 NIPSNAP1 NIPSNAP3A NLRX1 NME3 NME6 NOL3 NOMO2 NOP56 NOP58 NRP1 NSMAF NT5DC2
NTPCR NUDT19 NUDT2 NUDT8 NUP43 NUP62 OGDH OGDHL OPLAH OXCT1 P4HTM PACS2 PARK7 PARS2 PATZ1 PC PCCA PCCB PCGF3 PCK2 PCMTD1 PDCD6 PDCD7 PDF PDHB
PDIA5 PDK1 PEBP1 PEX16 PGAM5 PGRMC2 PHAF1 PHB1 PHB2 PHF12 PHF21A PHGDH PHYH PICK1 PIGG PIGO PIGX PLCB4 PLGRKT PLXNA2 PLXNB2 PMPCA PNKD PNMA2 PNPLA4
PNPLA8 PNPO POLDIP2 POLI POLL POLR1C POLR3F POMGNT1 POP7 PPIF PPOX PPP1CB PPP1R11 PPP2R2A PPT1 PPTC7 PRDM10 PRDX3 PRDX4 PREB PRKD1 PRKDC PRMT6 PRPF38A PRUNE2
PSAT1 PSPH PTGES2 PTGR2 PTPMT1 PTPRF PTPRS PTRH1 PURA PUS10 PUSL1 PYCR1 PYCR2 PYCR3 R3HDM4 RANBP6 RAP2C RBFOX2 RBL2 RBM15B RBM4 RCC1 RCN1 RDH11 REEP3
REEP4 REPS2 REST RFX7 RGL2 RNF7 RNPS1 RO60 ROGDI RPAP2 RPF1 RPF2 RPL13 RPL15 RPL22L1 RPL26 RPL36 RPL4 RPN2 RPP21 RPP25L RPP30 RPP38 RPS27L RPS6
RPS9 RREB1 RSPRY1 RTTN RUNDC1 SACK1F SBF2 SCARB2 SCCPDH SCML2 SDF4 SDHD SDR39U1 SEC13 SEC23A SEC61G SEC63 SELENBP1 SELENOM SENP2 SENP6 SEPHS2 SESN2 SFT2D3 SFXN1
SFXN3 SFXN4 SGSH SGSM3 SHMT2 SIAE SIK2 SIN3B SIRT3 SIRT5 SLC12A9 SLC25A1 SLC25A10 SLC25A11 SLC25A15 SLC25A16 SLC25A22 SLC25A29 SLC25A3 SLC25A35 SLC25A4 SLC30A5 SLC31A1 SLC39A8 SLC61A1
SLC7A6 SLC9A1 SMPD1 SMPD2 SMPDL3B SMU1 SMUG1 SNAPIN SNRPE SNTB2 SNU13 SNX14 SORD SPATA20 SPCS1 SPG7 SPIRE1 SPRYD7 SPTBN2 SREBF2 SRM SRP14 SRSF7 SSR4 ST3GAL1
STARD13 STEAP1 STEAP2 STX16 STX2 SUOX SUPT7L SUPV3L1 SURF4 SYNJ2BP SZT2 TAMM41 TANC1 TARS1 TARS3 TASP1 TBCEL TBX3 TDRKH TECR TFPI THEM4 THEM6 THNSL1 THOC6
THTPA TIMM13 TIMM17A TIMM17B TIMM44 TIMM8A TK2 TM7SF2 TM9SF1 TM9SF3 TMA16 TMCO4 TMCO6 TMED4 TMEM134 TMEM161A TMEM168 TMEM184C TMEM192 TMEM201 TMEM205 TMEM68 TMEM70 TMEM9 TMT1A
TNRC18 TNRC6C TOM1L1 TP53I11 TPP1 TRAP1 TRERF1 TRIM28 TRMU TRNT1 TSEN34 TSLIG3C TSPAN1 TSPAN13 TSPYL1 TST TTC14 TTC19 TTC21B TTLL12 TUBA1C TUBAL3 TUFM TXNRD2 TYSND1
U2AF1 U2AF2 UAP1 UBE3C UBN2 UBQLN2 UFSP2 UNC13B UNG UPRT UQCRC1 UQCRC2 UQCRFS1 USP40 USP54 USP6NL UVSSA VPS37C VTA1 WARS2 WDR7 WWC1 XIRP2 XPC XPNPEP3
XPOT XYLB YIF1B YTHDC2 ZBTB2 ZBTB7B ZDHHC17 ZFPL1 ZMYM1 ZNF207 ZNF316 ZNF579 ZNF740
